hemochromatosis type 2
Homo sapiens, GenCC gene-disease validity submissions

Identifier: MONDO:0019257

Genes (2):
- HAMP (hepcidin antimicrobial peptide): supportive (autosomal recessive, Orphanet) PMID:20301349
- HJV (hemojuvelin BMP co-receptor): supportive (autosomal recessive, Orphanet) PMID:20301349
